Organism: Escherichia coli K-12
Source: Gene Ontology annotations
Aspect: biological process
Evidence codes: IEA electronic annotation

Genes annotated directly (1):
- ompA (outer membrane protein A): involved in, IEA

Further genes annotated to more specific terms (14):
essD essQ lamB nfrA ompC prc rrrD rzoD rzoR rzpD tolA tonB tsx ydfD

GO term: biological process involved in interaction with host
An interaction between two organisms living together in more or less intimate association. The term host is used for the larger (macro) of the two members of a symbiosis; the various forms of symbiosis include parasitism, commensalism and mutualism.
Identifier: GO:0051701
Synonyms: interaction with host
Parent terms: is a biological process involved in symbiotic interaction
Child terms with annotated genes: symbiont-mediated killing of host cell (7); exit from host cell (6); symbiont-mediated perturbation of host process (1); adhesion of symbiont to host (3); symbiont entry into host (5); response to host (1)
